nucleotide biosynthetic process
Danio rerio, Gene Ontology annotations

The chemical reactions and pathways resulting in the formation of nucleotides, any nucleoside that is esterified with (ortho)phosphate or an oligophosphate at any hydroxyl group on the glycose moiety; may be mono-, di- or triphosphate; this definition includes cyclic-nucleotides (nucleoside cyclic phosphates).

Identifier: GO:0009165
Synonyms: nucleotide anabolism; nucleotide biosynthesis; nucleotide formation; nucleotide synthesis
Parent terms: is a nucleotide metabolic process; is a nucleoside phosphate biosynthetic process
Child terms with annotated genes: purine nucleotide biosynthetic process (84); pyrimidine nucleotide biosynthetic process (24); cyclic nucleotide biosynthetic process (30); ribonucleotide biosynthetic process (79); 2'-deoxyribonucleotide biosynthetic process (8); pyridine nucleotide biosynthetic process (16); nucleotide salvage (17); flavin adenine dinucleotide biosynthetic process (1)
Aspect: biological process
Evidence codes: IEA electronic annotation

Genes annotated directly: involved in, IEA (4):
prpsap1, nmnat3, nmnat1, nmnat2

Further genes annotated to more specific terms (101):
- uckl1b (uridine-cytidine kinase 1-like 1b)
- gucy2cb (guanylate cyclase 2Cb)
- ccdc18 (coiled-coil domain containing 18)
- adcy6a (adenylate cyclase 6a)
- mt-atp8 (ATP synthase 8, mitochondrial)
- adss2 (adenylosuccinate synthase 2)
- npr1b (natriuretic peptide receptor 1b)
- naprt (nicotinate phosphoribosyltransferase)
- mrpl24 (mitochondrial ribosomal protein L24)
- adcy9b (adenylate cyclase 9b)
- gucy2g (guanylate cyclase 2g)
- ampd2a (adenosine monophosphate deaminase 2a)
- nme2a (NME/NM23 nucleoside diphosphate kinase 2a)
- npr1a (natriuretic peptide receptor 1a)
- kynu (kynureninase)
- guk1a (guanylate kinase 1a)
- gucy1a2 (guanylate cyclase 1 soluble subunit alpha 2)
- gmps (guanosine monophosphate synthase)
- ctps1b (CTP synthase 1b)
- cdadc1 (cytidine and dCMP deaminase domain containing 1)
- rfk (riboflavin kinase)
- dguok (deoxyguanosine kinase)
- gucy1b2 (guanylate cyclase 1, soluble, beta 2)
- nme4 (NME/NM23 nucleoside diphosphate kinase 4)
- nppb (natriuretic peptide B)
- papss2b (3'-phosphoadenosine 5'-phosphosulfate synthase 2b)
- upp1 (uridine phosphorylase 1)
- si:ch211-140m22.7 (si:ch211-140m22.7)
- adcy1b (adenylate cyclase 1b)
- cmpk2 (cytidine/uridine monophosphate kinase 2)
- nampt2 (nicotinamide phosphoribosyltransferase 2)
- si:dkey-22n8.3 (si:dkey-22n8.3)
- atp5mf (ATP synthase membrane subunit f)
- si:dkey-206f10.1 (si:dkey-206f10.1)
- gucy2d (guanylate cyclase 2D, retinal)
- uckl1a (uridine-cytidine kinase 1-like 1a)
- si:dkey-37g12.1 (si:dkey-37g12.1)
- afmid (arylformamidase)
- nppa (natriuretic peptide A)
- adcy2a (adenylate cyclase 2a)
- nampt3.2 (nicotinamide phosphoribosyltransferase 3, tandem duplicate 2)
- impdh1a (inosine monophosphate dehydrogenase 1a)
- impdh2 (inosine monophosphate dehydrogenase 2)
- nme9 (NME/NM23 family member 9)
- uck2b (uridine-cytidine kinase 2b)
- nme2b.1 (NME/NM23 nucleoside diphosphate kinase 2b, tandem duplicate 1)
- gucy2ca (guanylate cyclase 2Ca)
- cad (carbamoyl-phosphate synthetase 2, aspartate transcarbamylase, and dihydroorotase)
- adcy7 (adenylate cyclase 7)
- si:ch211-132f19.7 (si:ch211-132f19.7)
- nampt4.1 (nicotinamide phosphoribosyltransferase 4, tandem duplicate 1)
- adss2l (adenylosuccinate synthase 2, like)
- flad1 (flavin adenine dinucleotide synthetase 1)
- adcy6b (adenylate cyclase 6b)
- nme6 (NME/NM23 nucleoside diphosphate kinase 6)
- dtymk (deoxythymidylate kinase (thymidylate kinase))
- nme7 (NME/NM23 family member 7)
- adcy5 (adenylate cyclase 5)
- ak9 (adenylate kinase 9)
- nme5 (NME/NM23 family member 5)
- uck1 (uridine-cytidine kinase 1)
- adcy9a (adenylate cyclase 9a)
- adsl (adenylosuccinate lyase)
- kmo (kynurenine 3-monooxygenase)
- nppc (natriuretic peptide C)
- nadk2 (NAD kinase 2, mitochondrial)
- ampd3a (adenosine monophosphate deaminase 3a)
- impdh1b (inosine monophosphate dehydrogenase 1b)
- tk2 (thymidine kinase 2)
- ampd2b (adenosine monophosphate deaminase 2b)
- pfas (phosphoribosylformylglycinamidine synthase)
- nampt1 (nicotinamide phosphoribosyltransferase 1)
- cmpk1 (cytidine/uridine monophosphate kinase 1)
- aspdh (aspartate dehydrogenase domain containing)
- prtfdc1a (phosphoribosyl transferase domain containing 1a)
- adcy2b (adenylate cyclase 2b (brain))
- rrm1 (ribonucleotide reductase M1 polypeptide)
- gc2 (guanylyl cyclase 2)
- si:cabz01112025.1 (si:cabz01112025.1)
- si:dkey-21c1.4 (si:dkey-21c1.4)
- ctps1a (CTP synthase 1a)
- si:ch211-243j20.2 (si:ch211-243j20.2)
- gucy2f (guanylate cyclase 2F, retinal)
- haao (3-hydroxyanthranilate 3,4-dioxygenase)
- si:dkey-261j15.2 (si:dkey-261j15.2)
- ak1 (adenylate kinase 1)
- adcy3a (adenylate cyclase 3a)
- nme3 (NME/NM23 nucleoside diphosphate kinase 3)
- uck2a (uridine-cytidine kinase 2a)
- nampt3.1 (nicotinamide phosphoribosyltransferase 3, tandem duplicate 1)
- atp5f1e (ATP synthase F1 subunit epsilon)
- ak3 (adenylate kinase 3)
- umps (uridine monophosphate synthetase)
- adss1 (adenylosuccinate synthase 1)
- paics (phosphoribosylaminoimidazole carboxylase, phosphoribosylaminoimidazole succinocarboxamide synthetase)
- atp5f1c (ATP synthase F1 subunit gamma)
- ak2 (adenylate kinase 2)
- pnp6 (purine nucleoside phosphorylase 6)
- dck (deoxycytidine kinase)
- adcy3b (adenylate cyclase 3b)
- npr2 (natriuretic peptide receptor 2)
